Organism: Canis lupus familiaris
Source: Gene Ontology annotations
Aspect: molecular function
Evidence codes: IBA biological aspect of ancestor; IEA electronic annotation

Genes annotated directly (4):
- ABCD3 (ATP binding cassette subfamily D member 3): enables, IEA; IBA
- ABCB5 (ATP binding cassette subfamily B member 5): enables, IBA
- ABCD1 (ATP binding cassette subfamily D member 1): enables, IEA; IBA
- ABCB8 (ATP binding cassette subfamily B member 8): enables, IBA

Genes annotated directly: enables, IEA (23):
ABCA4, ABCA3, ABCC9, ABCB9, ABCG2, CFTR, ABCC11, ABCC6, ABCA14, ABCC3, ABCG1, ABCG4, ABCC10, ABCC13, RALBP1, ABCC12, ABCC2, ABCC4, ABCA12, ABCC8, ABCC5, ABCC1, ABCB6

Genes annotated directly: enables, IBA; IEA (18):
ABCA1, ABCA13, ABCA15, ABCA16, ABCA17, ABCA5, ABCA6, ABCA7, ABCA8, ABCA9, ABCB1, ABCB4, ABCB7, ABCD2, ABCD4, ABCG5, ABCG8, LOC119869278

Further genes annotated to more specific terms (55):
- ATP6V1H (ATPase H+ transporting V1 subunit H)
- ATP2B3 (ATPase plasma membrane Ca2+ transporting 3)
- ATP13A3 (ATPase 13A3)
- ATP6V1E1 (ATPase H+ transporting V1 subunit E1)
- ATP6V0B (ATPase H+ transporting V0 subunit b)
- ATP6V1G1 (ATPase H+ transporting V1 subunit G1)
- ATP13A1 (ATPase 13A1)
- ABCB11 (ATP binding cassette subfamily B member 11)
- ATP6V1E2 (ATPase H+ transporting V1 subunit E2)
- TCIRG1 (T cell immune regulator 1, ATPase H+ transporting V0 subunit a3)
- ATP13A2 (ATPase cation transporting 13A2)
- ATP6V1B2 (ATPase H+ transporting V1 subunit B2)
- A0A8I3PBP9
- ATP2A1 (ATPase sarcoplasmic/endoplasmic reticulum Ca2+ transporting 1)
- ATP2C2 (ATPase secretory pathway Ca2+ transporting 2)
- ATP6V1C1 (ATPase H+ transporting V1 subunit C1)
- ATP6V1C2 (ATPase H+ transporting V1 subunit C2)
- ATP6V1D (ATPase H+ transporting V1 subunit D)
- LOC102152234 (V-type proton ATPase subunit e 1-like)
- ATP12A (ATPase H+/K+ transporting non-gastric alpha2 subunit)
- ATP6V0C (ATPase H+ transporting V0 subunit c)
- ATP6V0A1 (ATPase H+ transporting V0 subunit a1)
- ATP6V1B1 (ATPase H+ transporting V1 subunit B1)
- ATP7B (ATPase copper transporting beta)
- A0A8I3PF02
- SEC61B (SEC61 translocon subunit beta)
- ATP2A2 (ATPase sarcoplasmic/endoplasmic reticulum Ca2+ transporting 2)
- A0A8I3NXR6
- ATP4A (ATPase H+/K+ transporting subunit alpha)
- ATP1A1 (ATPase Na+/K+ transporting subunit alpha 1)
- ATP7A (ATPase copper transporting alpha)
- A0A8I3PSX8
- ATP6V0A4 (ATPase H+ transporting V0 subunit a4)
- ATP2A3 (ATPase sarcoplasmic/endoplasmic reticulum Ca2+ transporting 3)
- ATP2C1 (ATPase secretory pathway Ca2+ transporting 1)
- ATP13A4 (ATPase 13A4)
- A0A8I3NAN5
- ATP1A2 (ATPase Na+/K+ transporting subunit alpha 2)
- ATP6V1G2 (ATPase H+ transporting V1 subunit G2)
- ABCB10 (ATP binding cassette subfamily B member 10)
- ATP6V0A2 (ATPase H+ transporting V0 subunit a2)
- ATP13A5 (ATPase 13A5)
- ATP1B1 (ATPase Na+/K+ transporting subunit beta 1)
- A0A8I3N6N7
- ATP6V0D2 (ATPase H+ transporting V0 subunit d2)
- ATP1A3 (ATPase Na+/K+ transporting subunit alpha 3)
- ATP6V0D1 (ATPase H+ transporting V0 subunit d1)
- ATP2B1 (ATPase plasma membrane Ca2+ transporting 1)
- ATP6V1G3 (ATPase H+ transporting V1 subunit G3)
- ATP6V0E1 (ATPase H+ transporting V0 subunit e1)
- ATP2B4 (ATPase plasma membrane Ca2+ transporting 4)
- ATP6V1A (ATPase H+ transporting V1 subunit A)
- ATP6V1F (ATPase H+ transporting V1 subunit F)
- TAP2 (transporter 2, ATP binding cassette subfamily B member)
- ATP2B2 (ATPase plasma membrane Ca2+ transporting 2)

GO term: ATPase-coupled transmembrane transporter activity
Primary active transporter of a solute across a membrane, via the reaction: ATP + H2O = ADP + phosphate, to directly drive the transport of a substance across a membrane. The transport protein may be transiently phosphorylated (P-type transporters), or not (ABC-type transporters and other families of transporters). Primary active transport occurs up the solute's concentration gradient and is driven by a primary energy source.
Identifier: GO:0042626
Synonyms: ATP-coupled transmembrane transporter activity; ATP-dependent transmembrane transporter activity; ATPase activity, coupled to transmembrane movement of substances
Parent terms: is a primary active transmembrane transporter activity; is a ATP-dependent activity
Child terms with annotated genes: protein-transporting ATPase activity (1); ATPase-coupled monoatomic cation transmembrane transporter activity (52); ATPase-coupled carboxylic acid transmembrane transporter activity (2); ATPase-coupled lipid transmembrane transporter activity (6); ATPase-coupled ion transmembrane transporter activity (29); P-type transmembrane transporter activity (22); ABC-type transporter activity (49)
